MEL290
Homo sapiens, Harmonizome dataset DepMap CRISPR Gene Dependency

Uveal Melanoma cell line (Cancer Dependency Map)

Link: https://depmap.org/portal/cell_line/ACH-002016
Set type: cell line
Association: gene-cell line associations by sensitivity of cell line to gene knockdown
Measurement: relative cell proliferation

Genes (269):
LHX2, ZBTB38, FNDC3A, ARID5B, PRDM16, KLHL21, BTBD3, TMEM47, TNKS, MITF, EFNA5, MEF2A, SALL3, NAV2, RNF223, ACTN4, KDM3A, TBC1D22A, RGL1, C20orf202, FAM53C, PSME1, STT3B, FYTTD1, PUS3,
TMEM213, PSG6, PPEF1, TP53BP2, BRWD1, IMPA2, ATRX, FAM114A2, OR4D5, KAT14, FAM120A, UNC13C, TSLIG2, TM4SF5, ZNF202, TRAM2, F2R, TSC22D3, CCDC121, KIF13A, MT1HL1, PIGU, MID1, CLPTM1, DDX17,
PPP1CC, TRPM3, ZNF674, AP5Z1, MAP1B, ZFP41, SSX2IP, TMEM278, GORASP1, CPA3, FGFR1, DDX31, TM2D1, BORCS6, SLC25A4, SENP2, TDP2, H1-5, MDM4, SPANXN3, ROPN1B, NONO, OR52K2, HS2ST1, WDR45,
LRRC3, MSL3, MELTF, KMT2A, PIGX, SUV39H2, DLG5, TMEM233, CAMK1G, ZNF337, ACD, ZNF622, NDST1, ENTPD5, NT5C3B, C5orf24, CCNY, TMEM14B, ZYG11B, MSI1, TLE5, PLTP, SPANXN1, MRO, TOP1MT,
BCAR1, FETUB, PPM1G, RIOX2, EXT1, ORAI2, ZCCHC2, SMTNL2, MYL12A, CLIC6, KCNMB3, BOD1L1, DNAAF19, HERC6, CRK, GLCE, RRAS2, JHY, ARL2BP, MME, UBP1, PRB2, ZNF697, CCDC40, DOLPP1,
RASAL2, FMR1NB, CTH, PIGB, PSG8, ME3, LATS1, TEX29, CAMSAP2, KRTAP10-3, PCYT1B, IAPP, BOD1L2, NTNG2, SERF2, JUN, SFXN4, FAM174A, PGPEP1, FAM117B, MCM8, CRIPT, CDV3, TNNT2, TEAD1,
IFNA4, BBC3, ZFAND6, USP38, SECISBP2L, PHGR1, RFPL3, RIC8A, WDR47, ATG4D, CHKB, FBXO30, IFT56, GPC6, SLC30A3, CAPZA1, UCN, LMF1, TIRAP, GPAA1, GLUL, SMAD6, IGSF23, BCL6, SHOC2,
ACR, SPINK7, LDLR, CCDC89, OR9A2, KASH5, LSM14A, ELMO2, TBC1D12, SLC25A28, RAB22A, PRKCE, LCE1B, CNOT7, BAMBI, PHACTR2, BRK1, B3GALT5, CEP19, IFNA17, AP3S1, TM9SF2, ASGR1, OR5K4, STXBP1,
SRRM2, ZNF333, EXT2, C3orf38, DHX57, CLCA2, OR2B11, NEXN, ATF7IP, TMEM50B, KRTAP6-1, OTX2, FKBP15, ATXN2L, DOT1L, MCFD2, WDR86, OR13C4, CRBN, ST3GAL6, MAGED1, MOV10L1, PAGE4, DPM2, TMEM204,
STAT2, SSX7, TGIF1, CNOT2, MORF4L1, XAGE2, CSDE1, ALG5, ALOX15, SET, PLD2, CHD9, PGAP4, OR51S1, VENTX, NOS1AP, ZNF611, PPP2R5C, PSG2, H1-4, PF4V1, UBR7, SPANXB1, MEAF6, ASPHD1,
RANBP3, FNDC3B, ZFR, CCDC190, ZNF701, KAT7, INTU, KCNJ6, TF, HBP1, OR4X1, ZNF493, LANCL1, DENND10, IPO4, MORC2, TAS2R7, OR4C11, ZNF736
